Compound: NAFADOTRIDE
Species: Homo sapiens
Database: Probes & Drugs

Targets (6):
- HTR1A (5-hydroxytryptamine receptor 1A): agonist; biochemical pActivity 7.3
- KDM4E (lysine demethylase 4E): biochemical pActivity 4.4
- DRD4 (dopamine receptor D4): antagonist; biochemical pActivity 6.4
- MAPK1 (mitogen-activated protein kinase 1): biochemical pActivity 4.8
- DRD3 (dopamine receptor D3): antagonist; biochemical pActivity 9.52; cellular pActivity 9.09
- DRD2 (dopamine receptor D2): antagonist; biochemical pActivity 8.5
